microRNA set: GO0003756 protein disulfide isomerase activity
Species: Mus musculus
Database: miEAA, miRWalk GO mature

microRNAs (4):
- mmu-miR-15a-5p
- mmu-miR-181a-5p
- mmu-miR-223-3p
- mmu-miR-362-5p
